Organism: Saccharomyces cerevisiae S288C
Source: Alliance of Genome Resources disease annotations
Evidence codes: IEA electronic annotation

Associated genes (1):
- YPR003C (uncharacterized protein): implicated via orthology, IEA based on SLC26A2 (Hsa)

Further genes annotated to more specific terms (2):
HDA1, KIN28

Disease: brachydactyly
A dysostosis characterized by short fingers and toes.
Identifier: DOID:0050581
Synonyms: brachydactylia; brachydactylias; brachydactylism
Parent terms: is a dysostosis; is a Congenital Limb Deformities
Child terms with annotated genes: brachydactyly type A2 (1); chondrodysplasia with platyspondyly, distinctive brachydactyly, hydrocephaly, and microphthalmia (1)
